# regulation of axon extension involved in axon guidance

Organism: Bos taurus
Source: Gene Ontology annotations
Aspect: biological process
Evidence codes: IEA electronic annotation

Any process that modulates the frequency, rate or extent of axon extension involved in axon guidance.

Genes annotated directly (1):
- PLXNA4 (plexin A4): involved in, IEA

Further genes annotated to more specific terms (3):
- BMPR2 (bone morphogenetic protein receptor type 2)
- MEGF8 (multiple EGF like domains 8)
- DSCAM (DS cell adhesion molecule)

Identifier: GO:0048841
Parent terms: is a regulation of axon extension
Regulates: regulates axon extension involved in axon guidance
Child terms with annotated genes: positive regulation of axon extension involved in axon guidance (3)
